Organism: Nakaseomyces glabratus CBS 138
Source: Gene Ontology annotations
Aspect: molecular function
Evidence codes: IEA electronic annotation

Genes annotated directly: enables, IEA (4):
- CAGL0E04796g
- CAGL0I08239g
- CAGL0J00605g
- CAGL0M12859g

Further genes annotated to more specific terms (50):
- PHM4
- CAGL0M02255g
- CAGL0F06853g
- CAGL0G09669g
- CAGL0A02948g
- CAGL0K06369g
- CKB2 (casein kinase 2 regulatory subunit CKB2)
- CAGL0F07337g
- CAGL0E03608g
- CAGL0D02992g
- CAGL0M13937g
- CAGL0D06512g
- CAGL0K05115g
- CAGL0C01221g
- CAGL0C02717g
- GDI1 (Gdi1p)
- DAP1 (Dap1p)
- BCY1 (cAMP-dependent protein kinase regulatory subunit BCY1)
- CAGL0C00495g
- CAGL0H03905g
- CAGL0L08624g
- CAGL0D01716g
- CAGL0J04642g
- CAGL0F05269g
- PFY1 (profilin)
- CAGL0C04301g
- CAGL0E01045g
- CAGL0G06226g
- KEX2 (kexin KEX2)
- BEM2 (GTPase-activating protein BEM2)
- CAGL0H06655g
- CAGL0G02805g
- CAGL0D04620g
- CAGL0L03586g
- CAGL0I08195g
- CAGL0D01826g
- CAGL0E04576g
- CAGL0C05599g
- CAGL0L06578g
- CAGL0M02079g
- CAGL0D03564g
- CNB1 (calcineurin regulatory subunit B)
- CAGL0D02200g
- BUD5 (Ras family guanine nucleotide exchange factor BUD5)
- CAGL0A00605g
- CAGL0K06699g
- CAGL0J03564g
- CAGL0B04851g
- CAGL0J07260g
- CAGL0L06754g

GO term: enzyme regulator activity
A molecular function regulator that modulates a catalytic activity.
Identifier: GO:0030234
Synonyms: catalytic regulator activity; enzyme modulator
Parent terms: is a molecular function regulator activity
Child terms with annotated genes: enzyme inhibitor activity (4); enzyme activator activity (26); cyclase regulator activity (1); kinase regulator activity (14); phosphatase regulator activity (8); ubiquitin-protein transferase regulator activity (3); nucleoside-triphosphatase regulator activity (19); peptidase regulator activity (2); acetolactate synthase regulator activity (1)
